Organism: Mus musculus
Source: Alliance of Genome Resources curated wild-type expression
Aspect: anatomical structure

Genes expressed here (6):
- Tgfb3 (transforming growth factor, beta 3): (TS22, RNA in situ) PMID:2015789
- Ctnnb1 (catenin beta 1): (TS24, immunohistochemistry) PMID:11731231
- Scube3 (signal peptide, CUB domain, EGF-like 3): (TS22, knock-in reporter) PMID:20957652
- Prkd3 (protein kinase D3): (TS22, immunohistochemistry) PMID:18439271; (TS24, immunohistochemistry) PMID:18439271
- Id1 (inhibitor of DNA binding 1, HLH protein): (TS22, RNA in situ) PMID:8922523
- Tgfb1 (transforming growth factor, beta 1): (TS22, RNA in situ) PMID:2015789

Further genes annotated to more specific terms (28):
Bmp4 Bnc2 Ccn2 Ccn5 Cxcl14 Cyp11a1 Fosb Gclc Gclm Htra1 Id2 Id3 Id4 Krt14 Krt8 Lgals7 Lhx2 Mki67 Pax6 Prdm1 Rpl29 Shh Sostdc1 Sp1 Tcf7l1
Tcf7l2 Tgfb2 Xbp1

Structure: vibrissa root sheath
Identifier: EMAPA:26724
Synonyms: sinus hair root sheath
Parent terms: part of vibrissa
Child terms with annotated genes: vibrissa inner root sheath (17); vibrissa outer root sheath (25); vibrissa root sheath matrix (5)
